Leber congenital amaurosis 3
Danio rerio, Alliance of Genome Resources disease annotations

A Leber congenital amaurosis that has material basis in mutation in the SPATA7 gene on chromosome 14q31.

Identifier: DOID:0110331
Synonyms: amaurosis congenita of Leber, 3; LCA3; Leber Congenital Amaurosis Type 3; SPATA7-RELATED CONDITION
Parent terms: is a monogenic disease; is a retinitis pigmentosa; is a Leber congenital amaurosis
Evidence codes: IEA electronic annotation

Associated genes (1):
- spata7 (spermatogenesis associated 7): implicated via orthology, IEA based on SPATA7 (Hsa), Spata7 (Mmu)
